# SECURININE

Organism: Homo sapiens
Source: Probes & Drugs

Targets (4):
- HIF1A (hypoxia inducible factor 1 subunit alpha): biochemical pActivity 5.2
- HTT (huntingtin): biochemical pActivity 6.1
- LMNA (lamin A/C): biochemical pActivity 5.0
- RORC (RAR related orphan receptor C): biochemical pActivity 4.85
